Organism: Homo sapiens
Source: ChIP-Atlas target genes
Method: ChIP-seq peaks within 1 kb of the transcription start site, averaged over public experiments; at most 1,000 genes are listed

Genes ranked by mean peak score (14):
MTRNR2L8 MTRNR2L2 RGPD2 RGPD1 HTR5A NPAS4 IQSEC3 BARHL1 SLC6A5 GLRA1 PDE1C SNAP25 SCG3 SYT4

Factor: EHMT1 (euchromatic histone lysine methyltransferase 1)
